Organism: Mus musculus
Source: miEAA, miRWalk GO mature

microRNAs (1):
mmu-miR-10b-5p

microRNA set: GO0021520 spinal cord motor neuron cell fate specification
